Organism: Homo sapiens
Source: KEA3, PhosphoSitePlus 2021 library
Content: substrates from PhosphoSitePlus

Substrates (9):
CDKN1A, HK2, HSF1, IRS1, MYC, PKM, PRKAA1, PSMD2, STAT5B

Kinase: PIM2 (Pim-2 proto-oncogene, serine/threonine kinase)
